Organism: Mus musculus
Source: MSigDB 2026.2.Mm, Mammalian Phenotype Ontology

Members (96):
- A830031A19Rik (RIKEN cDNA A830031A19 gene)
- Adnp (activity-dependent neuroprotective protein)
- Agap1 (ArfGAP with GTPase domain, ankyrin repeat and PH domain 1)
- Ap2a2 (adaptor-related protein complex 2, alpha 2 subunit)
- Atoh1 (atonal bHLH transcription factor 1)
- Atp2b2 (ATPase, Ca++ transporting, plasma membrane 2)
- Atp6v0a4 (ATPase, H+ transporting, lysosomal V0 subunit A4)
- Bin2 (bridging integrator 2)
- Cacna1d (calcium channel, voltage-dependent, L type, alpha 1D subunit)
- Camsap3 (calmodulin regulated spectrin-associated protein family, member 3)
- Casp3 (caspase 3)
- Cdh23 (cadherin related 23 (otocadherin))
- Cep250 (centrosomal protein 250)
- Csnk1g3 (casein kinase 1, gamma 3)
- Duoxa2 (dual oxidase maturation factor 2)
- Eml1 (echinoderm microtubule associated protein like 1)
- Emx2 (empty spiracles homeobox 2)
- Espn (espin)
- Eya2 (EYA transcriptional coactivator and phosphatase 2)
- Fads3 (fatty acid desaturase 3)
- Fbxo11 (F-box protein 11)
- Fbxo33 (F-box protein 33)
- Fgf3 (fibroblast growth factor 3)
- Fgfr1 (fibroblast growth factor receptor 1)
- Foxi1 (forkhead box I1)
- Gas2l2 (growth arrest-specific 2 like 2)
- Gdap2 (ganglioside-induced differentiation-associated-protein 2)
- Gfi1 (growth factor independent 1 transcription repressor)
- Gjb6 (gap junction protein, beta 6)
- Gpr152 (G protein-coupled receptor 152)
- Gpsm2 (G-protein signalling modulator 2 (AGS3-like, C. elegans))
- Ildr1 (immunoglobulin-like domain containing receptor 1)
- Isl1 (ISL1 transcription factor, LIM/homeodomain)
- Kcne1 (potassium voltage-gated channel, Isk-related subfamily, member 1)
- Kcnj10 (potassium inwardly-rectifying channel, subfamily J, member 10)
- Kcnq1 (potassium voltage-gated channel, subfamily Q, member 1)
- Kdm5b (lysine demethylase 5B)
- Kl (klotho)
- Klc2 (kinesin light chain 2)
- Kmt2d (lysine (K)-specific methyltransferase 2D)
- Kmt2e (lysine (K)-specific methyltransferase 2E)
- Ldhb (lactate dehydrogenase B)
- Lmx1a (LIM homeobox transcription factor 1 alpha)
- Lrba (LPS-responsive beige-like anchor)
- Map3k1 (mitogen-activated protein kinase kinase kinase 1)
- Marveld2 (MARVEL (membrane-associating) domain containing 2)
- Mcph1 (microcephaly, primary autosomal recessive 1)
- Mecom (MDS1 and EVI1 complex locus)
- Minar2 (membrane integral NOTCH2 associated receptor 2)
- Mir96 (microRNA 96)
- Mitf (melanogenesis associated transcription factor)
- Mkks (McKusick-Kaufman syndrome)
- Mms22l (MMS22-like, DNA repair protein)
- Msl1 (male specific lethal 1)
- Myo15a (myosin XVA)
- Myo6 (myosin VI)
- Myo7a (myosin VIIA)
- Oard1 (O-acyl-ADP-ribose deacylase 1)
- Ocm (oncomodulin)
- Otof (otoferlin)
- Otog (otogelin)
- Peds1 (plasmanylethanolamine desaturase 1)
- Pop4 (processing of precursor 4, ribonuclease P/MRP family, (S. cerevisiae))
- Pou3f4 (POU domain, class 3, transcription factor 4)
- Pou4f3 (POU domain, class 4, transcription factor 3)
- Ppil3 (peptidylprolyl isomerase (cyclophilin)-like 3)
- Prkab1 (protein kinase, AMP-activated, beta 1 non-catalytic subunit)
- Prss53 (serine protease 53)
- Ptprq (protein tyrosine phosphatase receptor type Q)
- Pycr2 (pyrroline-5-carboxylate reductase family, member 2)
- Rasal2 (RAS protein activator like 2)
- Rdx (radixin)
- Rida (reactive intermediate imine deaminase A homolog)
- Rnd3 (Rho family GTPase 3)
- Rnf10 (ring finger protein 10)
- Sall4 (spalt like transcription factor 4)
- Scn8a (sodium channel, voltage-gated, type VIII, alpha)
- Setd5 (SET domain containing 5)
- Six1 (sine oculis-related homeobox 1)
- Slc12a2 (solute carrier family 12, member 2)
- Slc12a7 (solute carrier family 12, member 7)
- Slc20a2 (solute carrier family 20, member 2)
- Slc25a21 (solute carrier family 25 (mitochondrial oxodicarboxylate carrier), member 21)
- Slc26a4 (solute carrier family 26, member 4)
- Sox2 (SRY (sex determining region Y)-box 2)
- Spns2 (SPNS lysolipid transporter 2, sphingosine-1-phosphate)
- Srrm4 (serine/arginine repetitive matrix 4)
- Sun1 (Sad1 and UNC84 domain containing 1)
- Tfap2a (transcription factor AP-2, alpha)
- Tgif1 (TGFB-induced factor homeobox 1)
- Tram2 (translocating chain-associating membrane protein 2)
- Ush1c (USH1 protein network component harmonin)
- Ush1g (USH1 protein network component sans)
- Wbp2 (WW domain binding protein 2)
- Wdr47 (WD repeat domain 47)
- Zfp719 (zinc finger protein 719)

Set: MP_ABNORMAL_PINNA_REFLEX
anomaly in the response to an auditory stimulus by a characteristic ear twitch
Exact source: MP:0001485
